Disease: spermatogenic failure 49
Species: Homo sapiens
Database: Alliance of Genome Resources disease annotations
Description: A spermatogenic failure characterized by multiple morphologic abnormalities of the sperm flagella resulting in markedly reduced or no progressive motility that has material basis in homozygous or compound heterozygous mutation in the CFAP58 gene on chromosome 10q25.1.
Identifier: DOID:0112271
Synonyms: CFAP58-RELATED DISORDER; SPGF49
Parent terms: is a autosomal recessive disease; is a spermatogenic failure
Evidence codes: IAGP association of genotype and phenotype

Associated genes (1):
- CFAP58 (cilia and flagella associated protein 58): implicated, IAGP
